Disease: craniofacial dysmorphism, skeletal anomalies, and impaired intellectual development syndrome 1
Species: Homo sapiens
Database: Rat Genome Database disease ontology annotations
Description: A craniofacial dysmorphism, skeletal anomalies, and mental retardation syndrome that is characterized by cranial involvement with macrocrania at birth, brachycephaly, anomalies of middle fossa structures including hypoplasia of corpus callosum, enlargement of septum pellucidum, and dilated lateral ventricles, as well as cortical atrophy and hypodensity of the gray matter and that has material basis in homozygous mutation in the TMCO1 gene on chromosome 1q24.
Identifier: DOID:0081124
Synonyms: CFSMR1; CRANIOFACIAL DYSMORPHISM, SKELETAL ANOMALIES, AND IMPAIRED INTELLECTUAL DEVELOPMENT 1
Parent terms: is a autosomal recessive disease; is a craniofacial dysmorphism, skeletal anomalies, and mental retardation syndrome
Evidence codes: IAGP association of genotype and phenotype

Genes annotated directly (1):
- TMCO1 (transmembrane and coiled-coil domains 1): IAGP from OMIM
